Organism: Mus musculus
Source: miEAA, miRPathDB GO Cellular component mature

microRNAs (2):
mmu-miR-5104 mmu-miR-590-5p

microRNA set: intercellular bridge
